Organism: Homo sapiens
Source: GeneSigDB
Tissue: Prostate
Study organism: Human
Platform: Custom cDNA Array
Source paper: PMID 15342375, Table11

Genes (19):
ABCC4 AGTR1 AMACR BAMBI BEND4 DSC2 ENTPD5 FAM3B HSD17B6 MIPEP OR51E2 PLEKHB1 PRC1 PSAT1 SAMD5 SIM2 SMS TFF3 ZC3H15

Signature: Prostate_Ashida04_21genes
Table 1 Up-regulated genes from normal epithelium to prostate tumors (PINs and PCs)
